Organism: Mus musculus
Source: Gene Ontology annotations
Aspect: molecular function
Evidence codes: IBA biological aspect of ancestor; IEA electronic annotation; ISO sequence orthology; ISS sequence or structural similarity

Genes annotated directly (2):
- Haspin: enables, ISS; IBA; ISO
- Vrk1 (vaccinia related kinase 1): enables, IEA; ISO

GO term: histone H3T3 kinase activity
Catalysis of the reaction: histone H3-threonine (position 3) + ATP = histone H3-phosphothreonine (position 3) + ADP. This reaction is the addition of a phosphate group to the threonine residue at position 3 of histone H3.
Identifier: GO:0072354
Synonyms: histone H3-T3 kinase activity; histone kinase activity (H3-T3 specific); histone threonine kinase activity (H3-T3 specific); histone-threonine kinase activity (H3-T3 specific)
Parent terms: is a protein serine/threonine kinase activity; is a histone H3 kinase activity
